autosomal recessive progressive external ophthalmoplegia with mitochondrial DNA deletions 6
Saccharomyces cerevisiae S288C, Alliance of Genome Resources disease annotations

A chronic progressive external ophthalmoplegia characterized by ptosis and ophthalmoplegia as well as other clinical manifestations and multiple mtDNA deletions in muscle that has material basis in homozygous mutation in the RRM1 gene on chromosome 11p15.

Identifier: DOID:0070759
Synonyms: PEOB6; RRM1-related disorder
Parent terms: is a Progressive External Ophthalmoplegia with Mitochondrial DNA Deletions, Autosomal Recessive
Evidence codes: IEA electronic annotation

Associated genes (2):
- RNR3 (ribonucleotide-diphosphate reductase subunit RNR3): implicated via orthology, IEA based on RRM1 (Hsa)
- RNR1 (ribonucleotide-diphosphate reductase subunit RNR1): implicated via orthology, IEA based on RRM1 (Hsa)
